Organism: Homo sapiens
Source: Human Reference Atlas ASCT+B tables
Organ: allen brain

Gene markers (2):
TAGLN MCAM

Cell type: smooth muscle cell of the brain vasculature, allen brain
